Organism: Arabidopsis thaliana
Source: AGRIS AtRegNet

Unconfirmed direct targets, activated, PMID 25265867 (1):
VND7

Transcription factor: FBH1 (AT1G35460)
